# FN1

Organism: Homo sapiens
Source: Harmonizome dataset NURSA Protein-Protein Interactions
Set type: interacting protein
Association: protein-protein associations by co-occurrence of proteins in complexes recovered using IP-MS
Measurement: protein complex by immuno-precipitation followed by mass spectrometry

fibronectin 1. This gene encodes fibronectin, a glycoprotein present in a soluble dimeric form in plasma, and in a dimeric or multimeric form at the cell surface and in extracellular matrix. Fibronectin is involved in cell adhesion and migration processes including embryogenesis, wound healing, blood coagulation, host defense, and metastasis. The gene has three regions subject to alternative splicing, with the potential to produce 20 different transcript variants. However, the full-length nature of some variants has not been determined. [provided by RefSeq, Jul 2008] (NCBI Entrez Gene Database, 2335)

Genes (9):
- ERC1 (ELKS/RAB6-interacting/CAST family member 1)
- FBXO11 (F-box protein 11)
- RELCH (RAB11 binding and LisH domain, coiled-coil and HEAT repeat containing)
- PCMT1 (protein-L-isoaspartate (D-aspartate) O-methyltransferase)
- TDRD12 (tudor domain containing 12)
- LOC729696
- DIP2B (DIP2 acetate--CoA ligase B (putative))
- SLC46A3 (solute carrier family 46 member 3)
- KIF15 (kinesin family member 15)

Link: http://www.ncbi.nlm.nih.gov/gene/2335
